Transcription factor: ZNF577 (zinc finger protein 577)
Species: Homo sapiens
Database: ChEA3, Enrichr query co-occurrence library
Content: the 300 genes that most often appear with the factor in gene lists submitted for enrichment analysis

Co-occurring genes (298):
ZNF83, LRIG1, ZNF493, EGR1, ZNF649, ZNF528, HOOK2, ZNF350, ZNF682, ZNF14, HNRNPU, ZNF615, ZSCAN18, ZNF549, AURKB, PXDN, ZNF626, ZNF69, HOOK1, ZNF91, COLEC11, CXCL10, ZNF486, ZNF117, NCOA3,
ZNF841, ZNF345, AHNAK, TDRD1, ZBTB20, ZNF652, TXNIP, CADPS2, IRS2, CHD6, BHLHE40, SYTL2, MBTD1, BIRC3, ZNF738, SGK3, SMIM29, ZNF483, DLEC1, ZNF585B, ZNF610, ZNF223, ARHGAP42, ARRDC3, TP53INP1,
XRCC2, ZNF331, ZNF529, ZNF471, DDR2, SERPINB8, FZD9, ZMAT1, ZNF404, N4BP2, PCDHGA5, TSC22D3, ZNF606, PKN1, PIGU, LCOR, ZNF573, NFIB, ZNF432, PNISR, ARID5B, CYP1B1, ZNF681, CHRNA5, FOS,
ZNF737, PIK3R1, ZNF394, FGFR1, OGT, ZNF613, ZNF43, CFLAR, ZNF880, ERAP2, PDPK1, ZNF585A, CCDC125, ABCB1, PDCD4, ZNF506, ZNF300, CREBRF, ZNF844, AHSA2P, MYC, PTP4A3, KIT, FANCA, PRKCSH,
MLF2, NFKBIZ, ZNF680, ZNF415, MCMDC2, ZNF614, RORA, ADD3, CTDSP2, PTPRS, SEMA3E, DOP1B, ZNF608, NEURL1, SESN3, ZNF875, ZNF600, GSDMB, PDE4DIP, ZNF160, ZNF540, ABCA1, SORBS2, SHROOM4, CCBE1,
SEC31B, PLPPR3, CYBRD1, FOXP1, FAT1, CHD9, ZNF571, RSRP1, GDF15, GBP2, CLEC2D, ZFP28, IL7R, ZNF382, ZNF568, NBEA, CHEK2, IGF1R, ZFP14, TENM1, MAGT1, SYNE1, SGK1, GOLGA8A, IFI44L,
HHAT, BLZF1, PAIP2B, NELL2, ZNF320, ZNF135, LRRFIP1, BAZ2B, PCDHB16, DMD, ZNF429, ARFGEF3, CATSPER2, FKBP14, LMO7, NEDD4L, TBC1D32, PTPRN2, LUC7L3, MELTF, JUN, LGALS3BP, ZNF254, ANKRD44, PDE4B,
DMTF1, ABRAXAS1, SLC2A3, ZNF10, ZNF430, EXO5, MEIS1, FADS1, DUSP12, SVIL, ZNF772, LIFR, ATF3, PPM1K, DPYSL2, EFEMP1, USP49, ZNF701, ZNF141, GOLGA8B, ITM2C, SERPINE2, GALNT3, WSB1, ZNF502,
GPNMB, IQGAP2, PDK4, PLEKHH1, VCAN, NDRG1, ZNF302, ZNF808, CYP21A2, FLNB, PDE4D, ZNF84, TCEA3, SLAIN1, TCF7L2, ZNF594, ADHFE1, PLXDC2, PNPLA7, LPAR1, ATP8A1, CCND2, RYR1, SLC38A1, AKAP12,
DDIT4, SSBP2, FBXO32, SATB1, RIPOR2, DDX51, RHOB, ADGRV1, NCALD, CELSR1, ZNF85, ZNF544, CIRBP, STOM, MIGA1, STRIP2, MBOAT2, CSAD, ZNF521, ZNF667, ZNF578, ZNF347, IFI6, SLC7A11, TOX3,
TNFAIP3, ZNF226, FAXDC2, ZNF138, KLF4, ACACB, CCND1, SORL1, THBS4, CFAP44, LOXL2, AUTS2, TGFBR3, STEAP2, NFIX, SESN1, TMEM17, FOXN3, ZNF107, ZNF268, ZBTB44, SEMA4D, CREB1, ZMAT3, NR3C2,
BCL11A, IL17RD, MTSS1, CD74, ZNF33A, ZNF829, ZNF75A, ZNF329, PPP1R15A, SLC40A1, PRNP, RNPC3, NFIA, CDK6, NKTR, MYO5C, CLK4, NRXN1, ZNF234, CD44, DPP4, ARRDC4, SHANK2
